# Scleroderma, Systemic

Organism: Homo sapiens
Source: Enrichr library PhenGenI Association 2021
Set type: genes mapped to variants associated with a trait
Resource: https://www.ncbi.nlm.nih.gov/gap/phegeni

Genes (36):
HLA-DQA1, HLA-DRA, GRB10, ITGAM, TNFAIP3, PSORS1C2, LAMC2, LINC01082, ANKS1A, IKZF3, HLA-DQB1, MIR6774, HLA-DPA1, TNPO3, LOC100506023, ESYT1, RPL36AP45, TPI1P2, MTCO3P1, RHOB, BLK, FAM167A, TSBP1, HLA-DPB1, PSORS1C1,
ZC3H10, STAT4, NOTCH4, PPCDC, HS1BP3-IT1, SOX5, BTF3L4P3, PHRF1, HLA-DRB1, CD247, TNIP1
